Set: DG(18:0/0:0/20:4n6)
Species: Homo sapiens
Database: Harmonizome dataset HMDB Metabolites of Enzymes
Link: http://www.hmdb.ca/metabolites/HMDB56052
Set type: metabolite
Association: protein-metabolite associations by manual literature curation
Measurement: association by literature curation

Genes (108):
- CDC42BPB (CDC42 binding protein kinase beta)
- SGMS1 (sphingomyelin synthase 1)
- CDS2 (CDP-diacylglycerol synthase 2)
- MOGAT1 (monoacylglycerol O-acyltransferase 1)
- TRPC6 (transient receptor potential cation channel subfamily C member 6)
- UNC13C (unc-13 homolog C)
- PNPLA2 (patatin like domain 2, triacylglycerol lipase)
- ARHGAP45 (Rho GTPase activating protein 45)
- PLEKHM1 (pleckstrin homology and RUN domain containing M1)
- PRKCE (protein kinase C epsilon)
- DAGLA (diacylglycerol lipase alpha)
- DGKH (diacylglycerol kinase eta)
- LIPG (lipase G, endothelial type)
- PRKCA (protein kinase C alpha)
- TRPC3 (transient receptor potential cation channel subfamily C member 3)
- AKAP13 (A-kinase anchoring protein 13)
- PRKCZ (protein kinase C zeta)
- PRKCG (protein kinase C gamma)
- PLCE1 (phospholipase C epsilon 1)
- ROCK2 (Rho associated coiled-coil containing protein kinase 2)
- PNLIPRP2 (pancreatic lipase related protein 2 (gene/pseudogene))
- PNPLA4 (patatin like domain 4, phospholipase and triacylglycerol lipase)
- RASGRP2 (RAS guanyl releasing protein 2)
- PNLIPRP1 (pancreatic lipase related protein 1)
- DGAT2L6 (diacylglycerol O-acyltransferase 2 like 6)
- GMIP (GEM interacting protein)
- PLCZ1 (phospholipase C zeta 1)
- GAL3ST1 (galactose-3-O-sulfotransferase 1)
- PLCD3 (phospholipase C delta 3)
- PLCB4 (phospholipase C beta 4)
- DGKI (diacylglycerol kinase iota)
- ARHGAP29 (Rho GTPase activating protein 29)
- SLC27A1 (solute carrier family 27 member 1)
- PGS1 (phosphatidylglycerophosphate synthase 1)
- VAV3 (vav guanine nucleotide exchange factor 3)
- BRAF (B-Raf proto-oncogene, serine/threonine kinase)
- CDC42BPG (CDC42 binding protein kinase gamma)
- DAGLB (diacylglycerol lipase beta)
- CDIPT (CDP-diacylglycerol--inositol 3-phosphatidyltransferase)
- PRKCH (protein kinase C eta)
- UNC13B (unc-13 homolog B)
- PLCB2 (phospholipase C beta 2)
- PLCG2 (phospholipase C gamma 2)
- PLPP2 (phospholipid phosphatase 2)
- ARHGEF2 (Rho/Rac guanine nucleotide exchange factor 2)
- AGK (acylglycerol kinase)
- PRKCB (protein kinase C beta)
- UNC13A (unc-13 homolog A)
- PLCD1 (phospholipase C delta 1)
- CEL (carboxyl ester lipase)
- RASSF1 (Ras association domain family member 1)
- TNS2 (tensin 2)
- MOGAT2 (monoacylglycerol O-acyltransferase 2)
- DGKK (diacylglycerol kinase kappa)
- RASGRP4 (RAS guanyl releasing protein 4)
- PLPP3 (phospholipid phosphatase 3)
- DGKB (diacylglycerol kinase beta)
- PNLIPRP3 (pancreatic lipase related protein 3)
- DGAT1 (diacylglycerol O-acyltransferase 1)
- CDS1 (CDP-diacylglycerol synthase 1)
- STAC3 (SH3 and cysteine rich domain 3)
- CDC42BPA (CDC42 binding protein kinase alpha)
- PNPLA3 (patatin like domain 3, 1-acylglycerol-3-phosphate O-acyltransferase)
- AWAT2 (acyl-CoA wax alcohol acyltransferase 2)
- PCYT1A (phosphate cytidylyltransferase 1A, choline)
- CIT (citron rho-interacting serine/threonine kinase)
- DGKQ (diacylglycerol kinase theta)
- PRKD1 (protein kinase D1)
- ARAF (A-Raf proto-oncogene, serine/threonine kinase)
- TRPC7 (transient receptor potential cation channel subfamily C member 7)
- DGKG (diacylglycerol kinase gamma)
- AWAT1 (acyl-CoA wax alcohol acyltransferase 1)
- PRKCI (protein kinase C iota)
- PLEKHM3 (pleckstrin homology domain containing M3)
- PLPP1 (phospholipid phosphatase 1)
- PNLIP (pancreatic lipase)
- DEF8 (differentially expressed in FDCP 8 homolog)
- PLCB3 (phospholipase C beta 3)
- SGMS2 (sphingomyelin synthase 2)
- PRKD2 (protein kinase D2)
- MYO9B (myosin IXB)
- PLCG1 (phospholipase C gamma 1)
- VAV2 (vav guanine nucleotide exchange factor 2)
- CHPT1 (choline phosphotransferase 1)
- PRKCQ (protein kinase C theta)
- DGKD (diacylglycerol kinase delta)
- ROCK1 (Rho associated coiled-coil containing protein kinase 1)
- LIPF (lipase F, gastric type)
- PRKD3 (protein kinase D3)
- DGKA (diacylglycerol kinase alpha)
- PITPNM1 (phosphatidylinositol transfer protein membrane associated 1)
- LIPE (lipase E, hormone sensitive type)
- RASGRP1 (RAS guanyl releasing protein 1)
- KSR1 (kinase suppressor of ras 1)
- KSR2 (kinase suppressor of ras 2)
- MOGAT3 (monoacylglycerol O-acyltransferase 3)
- PRKCD (protein kinase C delta)
- PLCH2 (phospholipase C eta 2)
- DGAT2 (diacylglycerol O-acyltransferase 2)
- DGKE (diacylglycerol kinase epsilon)
- PLCD4 (phospholipase C delta 4)
- LIPC (lipase C, hepatic type)
- LPL (lipoprotein lipase)
- PLCB1 (phospholipase C beta 1)
- PLCH1 (phospholipase C eta 1)
- RAF1 (Raf-1 proto-oncogene, serine/threonine kinase)
- RAPGEF2 (Rap guanine nucleotide exchange factor 2)
- ARHGEF28 (Rho guanine nucleotide exchange factor 28)
